# AVHR(WBbt:0003848)

Organism: Caenorhabditis elegans
Source: WormEnrichr library Anatomic Associations WormBase 2018
Set type: genes associated with an anatomical structure

Genes (11):
flp-12 lgc-57 inx-12 cam-1 ser-2 unc-42 unc-103 ida-1 unc-9 lin-11 tmc-1
